SLC25A19
Homo sapiens, Harmonizome dataset Pathway Commons Protein-Protein Interactions

solute carrier family 25 (mitochondrial thiamine pyrophosphate carrier), member 19. This gene encodes a mitochondrial protein that is a member of the solute carrier family. Although this protein was initially thought to be the mitochondrial deoxynucleotide carrier involved in the uptake of deoxynucleotides into the matrix of the mitochondria, further studies have demonstrated that this protein instead functions as the mitochondrial thiamine pyrophosphate carrier, which transports thiamine pyrophosphates into mitochondria. Mutations in this gene cause microcephaly, Amish type, a metabolic disease that results in severe congenital microcephaly, severe 2-ketoglutaric aciduria, and death within the first year. Multiple alternatively spliced variants, encoding the same protein, have been identified for this gene. [provided by RefSeq, Jul 2008] (NCBI Entrez Gene Database, 60386)

Link: http://www.ncbi.nlm.nih.gov/gene/60386
Set type: interacting protein
Association: protein-protein associations from low-throughput or high-throughput protein-protein interaction data
Measurement: association by data aggregation

Genes (247):
ACOT8, ADRM1, AGK, AKAP8L, ALG1, AP1G1, ASPH, ATP1A1, ATP2A2, ATP5F1A, ATP5F1C, ATP5MF, ATP5MK, ATP5PO, ATXN10, AURKB, BAG2, BSG, CAD, CANX, CCDC85C, CCT2, CCT3, CCT4, CCT5,
CCT6A, CDC42EP1, CDIPT, CEPT1, CFL1, CHD4, CLN6, CLPP, CLPX, COPA, COPB1, COPG2, COX15, COXFA4, CYB5R3, DARS1, DDB1, DDOST, DDX6, DNAJA1, DNAJA2, DNAJA4, DNAJB1, DNAJB11, DPM1,
ECPAS, EIF3B, EIF3H, EIF3I, ELOC, EMD, EPRS1, ERP44, ESYT2, FAF2, FANCI, FAR1, FKBP8, FOXK1, FOXK2, GANAB, GATAD2A, GCDH, GCN1, GLUD1, GTF3C1, GTF3C3, GTF3C5, GTF3C6, HACD3,
HADHA, HAX1, HEATR1, HIGD1A, HNF4A, HNRNPF, HNRNPH1, HNRNPM, HSD17B12, HSPA4, HSPA4L, HSPBP1, HSPH1, HUWE1, HYOU1, IARS1, IFIH1, IMMT, IMPDH2, IPO7, IRS4, KDELR2, KPNA2, LAGE3, LARS1,
LETM1, LYPLAL1, LZTR1, MAD2L1, MAGED1, MAGED2, MAIP1, MARS1, MAT2A, MBD3, MGME1, MICOS13, MLF2, MRPL14, MTA1, MTA2, MTHFD2, NDUFA8, NUCLEOLIN, NUP205, NUP93, OSBPL8, OSGEP, PCBP2, PELO,
PGRMC1, PHB1, PHB2, PI4KA, POLDIP2, POLR2H, PPP2CA, PPP2R5C, PPP2R5E, PPP6C, PPP6R3, PRKDC, PRPF8, PSMC2, PSMC5, PSMD3, RAB1B, RAB7A, RARS1, RBBP7, RCN2, RFC3, RHBDD2, RPL13, RPL18,
RPL21, RPL23, RPL24, RPL29, RPL3, RPL31, RPL5, RPL6, RPL7, RPLP0, RPLP1, RPN1, RPN2, RPS27, RPS7, RUVBL1, RUVBL2, S100A11, SCO2, SDF2L1, SDF4, SDHA, SEC22B, SEC61A1, SEC61B,
SF3B3, SFXN1, SFXN4, SLC16A1, SLC1A5, SLC25A1, SLC25A10, SLC25A11, SLC25A12, SLC25A13, SLC25A21, SLC25A22, SLC25A24, SLC25A3, SLC25A33, SLC25A4, SLC25A6, SLC2A1, SLC39A7, SLC3A2, SLC7A5, SMC3, SMC4, SNRPF, SPTLC1,
SRPRB, SSR1, SSR3, SSR4, STAT1, STAT2, STAT3, STIP1, STT3A, STUB1, TARS2, TCP1, TECR, THOC2, TIMM13, TIMM23, TIMM50, TIMMDC1, TMED10, TMEM33, TMEM65, TMPO, TOMM22, TOMM70, TP53,
TRAFD1, TRAP1, TRIM28, TUBA1A, TUBA1B, TUBA1C, TUBB2B, TUBB3, TUBB4A, TUBB4B, TUBB6, UBC, UBE2S, USP7, VCP, VDAC1, VIM, WDR6, XPO1, XPO5, XPOT, XRCC6
